# TCF19 (transcription factor 19)

Organism: Homo sapiens
Source: TransmiR v3, ChIP-seq

Level 1: binding at a predicted promoter (8):
- hsa-mir-10396a
- hsa-mir-6724-1
- hsa-mir-8078
- hsa-mir-6724-2
- hsa-mir-10401
- hsa-mir-3648-2
- hsa-mir-6724-3
- hsa-mir-3648-1
